KLF7
Homo sapiens, miEAA, miRTarBase mature

microRNAs (79):
hsa-miR-548o-5p hsa-miR-548c-5p hsa-miR-501-5p hsa-miR-3156-3p hsa-miR-548i hsa-miR-4789-3p hsa-miR-1277-5p hsa-miR-574-5p hsa-miR-548j-5p hsa-miR-1260a hsa-miR-4795-5p hsa-miR-6826-5p hsa-miR-559 hsa-miR-6770-5p hsa-miR-30c-2-3p hsa-miR-548h-5p hsa-miR-521 hsa-miR-4328 hsa-miR-548y hsa-miR-6788-5p hsa-miR-4434 hsa-miR-6505-3p hsa-miR-8485 hsa-miR-19b-1-5p hsa-miR-557
hsa-miR-548aq-5p hsa-miR-450b-5p hsa-miR-5703 hsa-miR-2681-5p hsa-miR-548ad-5p hsa-miR-3163 hsa-miR-548ab hsa-miR-548d-5p hsa-miR-708-5p hsa-miR-548ay-5p hsa-miR-4733-5p hsa-miR-5011-5p hsa-miR-617 hsa-miR-30c-1-3p hsa-miR-548ar-5p hsa-miR-19a-5p hsa-miR-548as-5p hsa-miR-186-3p hsa-miR-548b-5p hsa-miR-4797-5p hsa-miR-188-3p hsa-miR-3977 hsa-miR-6878-5p hsa-miR-6867-5p hsa-miR-4516
hsa-miR-4257 hsa-miR-548ak hsa-miR-548w hsa-miR-548au-5p hsa-miR-324-5p hsa-miR-3177-5p hsa-miR-335-5p hsa-miR-548a-5p hsa-miR-6778-5p hsa-miR-507 hsa-miR-4301 hsa-miR-1233-5p hsa-miR-6083 hsa-miR-1260b hsa-miR-190a-3p hsa-miR-8085 hsa-let-7a-2-3p hsa-miR-548bb-5p hsa-miR-3139 hsa-miR-28-5p hsa-miR-548ae-5p hsa-miR-410-3p hsa-miR-548ap-5p hsa-miR-3680-3p hsa-miR-19b-2-5p
hsa-miR-511-3p hsa-let-7g-3p hsa-miR-6731-5p hsa-miR-548am-5p
